# glycerophospholipid metabolic process

Organism: Xenopus tropicalis
Source: Gene Ontology annotations
Aspect: biological process
Evidence codes: IBA biological aspect of ancestor; IEA electronic annotation

The chemical reactions and pathways involving glycerophospholipids, any derivative of glycerophosphate that contains at least one O-acyl, O-alkyl, or O-alkenyl group attached to the glycerol residue.

Genes annotated directly (5):
- abhd4 (abhydrolase domain containing 4): acts upstream of or within, IEA
- gnpat (glyceronephosphate O-acyltransferase): acts upstream of or within, IEA
- gpam (glycerol-3-phosphate acyltransferase, mitochondrial): involved in, IBA
- gpat2 (glycerol-3-phosphate acyltransferase 2, mitochondrial): involved in, IBA
- pgp (phosphoglycolate phosphatase): acts upstream of or within, IEA

Further genes annotated to more specific terms (193):
inpp5b, plaat1, pi4k2a, inpp5j, LOC101732347, dgkd, pgs1, LOC100491113, inpp1, itpkc, pisdl, selenoi, LOC100488276, dpm1, acp6, plch2, pcyt1b, plcl1, itpka, lpgat1, pisd, arv1, cdipt, ocrl, inppl1b,
inppl1a, pigc, pip5k1b, slc30a5, plcl2, lpcat3, pik3cg, plcb3, pla2g4d, pi4kb, LOC101731958, tmem150a, tamm41, mtmr3, plcb4, pik3c2a, inpp5d, plcg2, agpat1, mtmr7, ptdss2, pip5k1c, pmt, pla2g10, pla2g1bl,
pik3c3, synj2, LOC116407702, pik3c2b, lclat1, dgkh, pigp, ttc7a, pgap3, abhd5, pigo, etnk1, pigx, pgap1, mrpl47, dgki, cecr5, crls1, agpat2, pigk, pigv, fig4, pigl, pigu, cept1,
pld1, mtmr6, enpp2, dgkb, LOC100216114, gdpd3, pip4k2c, pik3c2g, cetp, plch1, abhd16a, pigg, synj1, ttc7b, hycc2, inpp5k, LOC116406655, pigb, cds2, gdpd1, pla2g2d, pla2g2e, pnpla7, pip4p2, abhd8,
sec16a, plcb1, jmjd7-pla2g4b, gpcpd1, LOC100145789, impa1, tafazzin, hycc1, mtmr4, pigy, pigs, pgap4, pla2g15, inpp5f, agpat5, inpp5a, abhd12b, pip5kl1, plce1, pten, XB5960519, pcyt2, plaat3, chpt1, pigw,
pemt, pip4k2a, LOC101733311, abhd12, pi4k2b, vac14, hdhd5, mboat7, pik3ca, pip4p1, chka, pip5k1a, pla2g4a, inpp5a.2, pla2g1b, piga, LOC116406863, LOC100496658, pikfyve, pip4k2b, ip6k2, pigh, LOC100495765, pign, dgka,
pgap2, pcyt1a, ptdss1, inpp5e, plcb2, mtmr1, impa2, napepld, cds1, pik3cb, pi4ka, pla2g4f, pigm, LOC101734627, dgke, mtm1, itpkb, LOC101735025, dgkz, chkb, plaat4, mppe1, bpnt1, lipi, mtmr2,
pla2g6, pld2, plcg1, oc90, mboat2, pigf, mtmr9, LOC116409534, uvrag, pigq, dgkk, sacm1l, smpd4, bpnt2, abhd3, pigz, LOC101734556, ip6k1

Identifier: GO:0006650
Synonyms: glycerophospholipid metabolism; phosphoglyceride metabolic process; phosphoglyceride metabolism
Parent terms: is a phospholipid metabolic process; is a glycerolipid metabolic process
Child terms with annotated genes: GPI anchor metabolic process (28); phosphatidylserine metabolic process (5); phosphatidylethanolamine metabolic process (17); CDP-diacylglycerol metabolic process (4); phosphatidylcholine metabolic process (23); phosphatidylglycerol metabolic process (12); phosphatidic acid metabolic process (15); glycerophospholipid biosynthetic process (110); glycerophospholipid catabolic process (12); phosphatidylinositol metabolic process (63); 1-phosphatidyl-1D-myo-inositol 4,5-bisphosphate metabolic process (1); lysobisphosphatidic acid metabolic process (1)
